Organism: Homo sapiens
Source: Enrichr library Tissue Protein Expression from ProteomicsDB
Set type: proteins with high abundance in a cell line or tissue by mass spectrometry
Resource: https://www.proteomicsdb.org/

Genes (301):
ABCG5, ACACB, ACVR1B, ACVR2A, ADAR, ADGRG1, AGAP2, AGPAT3, AKIP1, ALG1, ALG12, ANKRD22, ANO5, AP1G2, APOBEC3C, ARL14, ASIC4, ATAD3B, ATG2B, AUP1, AZI2, BCL2A1, BCL6B, BLM, BMP2K,
BMPR2, BPIFB4, BRAT1, BTAF1, BTBD1, C1orf87, C1QTNF12, C5orf52, CARD19, CAVIN1, CCDC154, CCNQ, CCT6A, CDCA8, CDH24, CDK3, CDK6, CDKN3, CDR2, CDS1, CEP164, CEPT1, CERS5, CHCHD6, CIP2A,
CLDN9, CLEC10A, CLRN2, CLTA, CNNM1, CNOT1, COG2, COG3, COG4, COMMD10, CPLX3, CRKL, CTAG1A, CXXC4, CYP2A13, DCD, DCLRE1B, DDX11L8, DEPDC7, DERL2, DGCR6L, DHRS12, DNAH10, DNAJA1, DOCK11,
DOCK2, DOLK, DPY19L3, DSE, DSP, DUS4L, DYM, DYNLT4, EBP, EFNA4, EID1, EIF3H, EIF4G1, EIF4G2, EPG5, EPHA7, EPHB3, ERMP1, ESAM, ESPNL, EXOC6, FADS1, FAM182A, FAM194C, FAU,
FGF21, FGFR2, FLG2, GATA1, GCNT2, GDF15, GDF9, GPR19, GPR55, GRID2IP, GRK3, GRM8, H3-5, HDIP1, HEATR5B, HIGD1A, HLA-A, HMCN1, IGF1R, IKBKE, INCENP, INSC, IQGAP3, ISL1, ITGB4,
KCMF1, KCNA2, KDM4D, KIRREL3, KLF7, KLHL20, KNTC1, KPNA2, KRT13, KRT15, KRT33B, KRT36, KRT37, KRT75, KRT77, KRT84, KRT85, KRTAP11-1, KRTAP6-1, LANCL2, LILRA1, LIMK1, LINC00301, LINC00472, LMO7,
LSM14A, LY96, MACF1, MAGEA6, MAP3K11, MAP3K4, MARK3, MELK, MEMO1, MMP28, MMS22L, MRTO4, MSMO1, MTPAP, MYB, MYNN, MZT2A, NARF, NBEAL2, NCAPD3, NCAPG2, NCBP1, NDUFA5, NDUFA8, NDUFS2,
NEMF, NFE2, NIBAN3, NKX6-3, NLRC3, NPY5R, OAS2, OR2B2, OR2L8, OR52E4, PAQR7, PCDHA11, PDCL2, PELP1, PER3, PET117, PEX11B, PGBD2, PGLYRP4, PHLDA2, PHOSPHO1, PIGN, PKD1L3, PKP2, PLGRKT,
PLPP6, PM20D1, POLH, POLRMT, PPP1R27, PRECSIT, PRSS53, PTAR1, PVRIG, RANBP1, RASIP1, RBM46, RCL1, RELCH, RIN1, RNF103, RPL34, RPL7, RPL7A, SACK1A, SCAP, SCD, SCD5, SEC16A, SELENOI,
SERPINB2, SF1, SFXN3, SIGMAR1, SIK3, SKIL, SLC22A14, SLC27A4, SLC2A11, SLC33A1, SLC44A3, SLC5A1, SLC61A1, SLC6A17, SMC4, SNCB, SNX17, SOX8, SP9, SRD5A3, SS18L2, SSX1, STAT2, STK16, SUN2,
SYT5, TACSTD2, TAS2R8, TELO2, TESK1, TGFBR2, TLCD1, TM9SF2, TMBIM6, TMEM101, TMEM14A, TMEM18, TMEM240, TMEM39A, TMEM62, TMPO, TRIM29, TRIM31, TSPAN10, TUBA4B, TUBG1, TUBGCP3, UBAC2, UBE2W, UBE3B,
USP27X, UTP20, VPS35L, VPS50, VPS53, VRK2, WLS, XPA, XPO4, XRCC3, YIF1B, YKT6, YWHAH, ZBTB41, ZDHHC6, ZFAND2A, ZFP2, ZMYND19, ZNF26, ZNF264, ZNF285, ZNF469, ZNF556, ZNF568, ZNF695,
ZNF839

Gene list: UPCI:SCC122
